Organism: Homo sapiens
Source: Harmonizome dataset ClinVar Gene-Phenotype Associations 2025
Set type: phenotype
Association: gene-phenotype associations by crowd-sourced curation
Measurement: genetic association by literature curation

Genes (14):
NEK9 VIPAS39 SLTM TPM2 CNTNAP1 MYBPC1 VPS33B MYH8 PPP3CA COL25A1 MYH3 STK11 TNNT3 PIEZO2

Set: Arthrogryposis
Persistent flexure or contracture of a joint. (Dorland, 27th ed) (Experimental Factor Ontology, EFO_0003857)
Link: http://www.omim.org/entry/616219
